FGF7 (Homo sapiens): relations recorded in MSigDB transcription factor motif sets

FGF7 has its expression controlled by CRX; CUX1; ESRRA; FOXJ2; FOXO4; GFI1; HNF1A; LMO2; MAZ; PCBP1; POU1F1; POU3F2; REPIN1; SMAD3; SRF; TAL1; TCF3; TEF; ZBTB18.